Organism: Homo sapiens
Source: Enrichr library Rare Diseases GeneRIF ARCHS4 Predictions
Set type: genes associated with a disease
Resource: https://www.ncbi.nlm.nih.gov/gene/about-generif

Genes (200):
A1CF, A2M, ABCD1, ABCG8, ACOX1, ACSL5, ACSM5, ADH1B, ADH6, AGFG2, AGT, AGXT, ALB, ALDH4A1, ALDOB, ANG, ANO6, ANPEP, ANXA11, APOA5, APOC2, APOC4-APOC2, APOH, APOL6, ARHGEF10L,
ARSA, ASGR1, ASGR2, ATRN, BCL3, C1QC, C1R, C1RL, C1S, C2, C3, C4A, C4B, C5, C8A, C8B, CCL15-CCL14, CD151, CDHR2, CDKN2B, CEBPB, CES2, CFB, CFI, CHMP4B,
CHPF2, CPB2, CREB3L3, CTDSP1, CTSA, CTSZ, CXCL16, CYP27A1, CYP2D6, CYP4F12, CYP4F2, DPP4, ECE1, ECHDC2, EHD1, ENTPD5, EPAS1, EPHX1, EPS8L2, F11, F2, F5, F7, FABP1, FCGRT,
FGL1, FNDC3B, FOSL2, FTCD, FURIN, G6PC1, GAA, GAK, GBA3, GJB1, GLYCTK, GNA11, GNS, GRINA, GRN, H6PD, HELZ2, HGD, HGFAC, HNF4A, HNMT, HPN, HPR, IGF2R, IL13RA1,
INF2, ITIH1, ITIH2, ITIH3, KHK, KHNYN, KIAA2013, LAMP1, LASP1, LRP1, LRP10, LRP5, MAN2B1, MAN2B2, MAOA, MAPKAPK2, MAT1A, MGAT1, MGAT4B, MLXIPL, MMP14, MOGAT2, MOGS, MST1, MST1P2,
MTTP, MVP, MYO1C, NAGLU, NDST1, NID1, NR1H4, NR1I2, NUCB1, OAF, OGFR, ORM2, OTC, PAH, PBLD, PCK1, PCK2, PFKFB3, PLG, PLXNB2, POR, PPARD, PRAP1, PRODH2, PXDC1,
RARRES2, RETSAT, RRBP1, RXRA, SBNO2, SDF4, SEC16B, SELENOP, SEMA4G, SERPINA1, SERPINA11, SERPINA4, SERPINA5, SERPIND1, SERPINF1, SERPINF2, SERPING1, SLC12A4, SLC28A1, SLC2A2, SLC38A10, SLC38A3, SLC39A5, SLC5A9, SLCO2B1,
SNX9, SPHK1, SPSB1, STAT6, TBC1D2B, TEP1, TGFBR2, TGOLN2, TICAM1, TLN1, TMBIM1, TMEM127, TMEM176A, TMEM176B, TMEM37, TMEM63B, TNFRSF1A, TNIP1, TNS1, TNS3, TOM1, TPCN1, UGT2B10, UGT2B7, ZSWIM8

Gene list: Nephrosclerosis
